Organism: Saccharomyces cerevisiae S288C
Source: Gene Ontology annotations
Aspect: molecular function
Evidence codes: IDA direct assay

Genes annotated directly (1):
- CRC1: enables, IDA (part of carnitine transmembrane transport) PMID:10545096

GO term: carnitine:O-acyl-L-carnitine antiporter activity
Catalysis of the reaction: carnitine (mitochondrial) + O-acyl-L-carnitine (cytoplasm) = carnitine (cytoplasm) + O-acyl-L-carnitine (mitochondrial).
Identifier: GO:0005476
Synonyms: carnitine/acyl carnitine carrier activity; carnitine:acyl carnitine carrier activity; fatty acyl carnitine carrier
Parent terms: is a carnitine transmembrane transporter activity; is a O-acyl-L-carnitine transmembrane transporter activity; is a antiporter activity
